Organism: Homo sapiens
Source: Harmonizome dataset COSMIC Cell Line Gene CNV Profiles
Set type: cell line
Association: gene-cell line associations by copy number variation of gene across cell lines
Measurement: copy number variation by microarray

High copy number (31):
- PDSS2 (decaprenyl diphosphate synthase subunit 2)
- BEND3 (BEN domain containing 3)
- SOBP (sine oculis binding protein homolog)
- MTRES1 (mitochondrial transcription rescue factor 1)
- LOC100422737
- ZPBP2 (zona pellucida binding protein 2)
- NEUROD2 (neuronal differentiation 2)
- PPP1R1B (protein phosphatase 1 regulatory inhibitor subunit 1B)
- STARD3 (StAR related lipid transfer domain containing 3)
- PNMT (phenylethanolamine N-methyltransferase)
- TCAP (titin-cap)
- ERBB2 (erb-b2 receptor tyrosine kinase 2)
- GRB7 (growth factor receptor bound protein 7)
- PGAP3 (post-GPI attachment to proteins phospholipase 3)
- MIEN1 (migration and invasion enhancer 1)
- MIR4728 (microRNA 4728)
- IKZF3 (IKAROS family zinc finger 3)
- RRAGB (Ras related GTP binding B)
- SNX3 (sorting nexin 3)
- FOXO3 (forkhead box O3)
- AFG1L (AFG1 like ATPase)
- SEC63 (SEC63 protein translocation regulator)
- ARMC2 (armadillo repeat containing 2)
- LOC100996634
- CCDC162P (coiled-coil domain containing 162, pseudogene)
- CEP57L1 (centrosomal protein 57 like 1)
- SCML4 (Scm polycomb group protein like 4)
- SESN1 (sestrin 1)
- LINC00222 (long independently transcribed non-coding RNA 222)
- NR2E1 (nuclear receptor subfamily 2 group E member 1)
- OSTM1 (osteoclastogenesis associated transmembrane protein 1)

Low copy number (24):
MOV10, CAPZA1, NOMO1, MIR3179-3, PDXDC1, MIR3180-3, SHROOM2, GPR143, ZNF705G, DEFB4A, SPAG11A, DEFB107B, FAM90A7, FAM90A10, DEFB107A, DEFB105A, ZNF705B, DEFB106A, SPAG11B, DEFB104B, DEFB4B, DEFB103A, PSG4, LOC284344

Gene list: OCUB-M
A immortal human mammary gland-derived cell line cell that has the characteristics: Same as OCUB-1, OCUB-F. Chromosome = pseudotetraploid. (Cell Line Ontology, CLO_0051609)
